# HIV Encephalopathy

Organism: Homo sapiens
Source: DisGeNET, all sources
Class: Disease or Syndrome

Score 0.3 or more (2):
OPRM1, ADRB2

Score 0.1 to 0.3 (1):
- CDK5 (cyclin dependent kinase 5)

Score below 0.1, mostly text-mined (42):
CD9, ITIH4, CCL2, TMED2, TPPP, CHP1, NRSN1, H3P19, ADA, ADAM10, AIF1, APOE, APP, CLU, CSF2, FCGR3A, FCGR3B, FGF1, HMOX1, IGF2R, LAMC2, LIG4, NOS2, PRKN, PAWR,
PCNA, CCL8, SPP1, SST, TACR1, TNF, TNFRSF1A, XRCC5, ZNF175, F2RL3, CD163, CREB5, DCLRE1C, MUL1, CBLL2, PWAR4, MIR146A

UMLS: C0206019
